# hsa-miR-216b

Organism: Homo sapiens
Source: Harmonizome dataset TargetScan Predicted Conserved microRNA Targets
Set type: microRNA
Association: target gene-microRNA associations predicted using conserved miRNA seed sequences
Measurement: association by computational motif search

Genes (288):
RFX4, INSYN2A, SLC35D1, MSR1, DLX2, DIXDC1, HS3ST3B1, PSIP1, NKAPD1, SKIL, PTCHD1, NRK, LRP8, TBX2, NEUROG2, PLXNA1, CLK4, CCNT2, WDR1, CCR9, VPS39, CNTN3, PURA, ACOX1, PLS1,
BAHD1, NUDCD1, PRDM6, DCUN1D4, CLCC1, CRLS1, SLC50A1, YWHAB, BCL2L11, ZNF423, MEF2A, ENC1, TXLNG, ETNK1, TOB2, LIMA1, SERBP1, TBC1D4, HTT, CLCN2, TAB3, FBXO8, CLEC12B, AKIP1, ST3GAL4,
NPAS2, ASH1L, ZNF148, RCE1, KDM7A, BMPR2, UNC93B1, VPS41, ADAMTS9, GUCD1, RBM48, CRY2, SLC2A13, FAM120A, OSER1, TRAM1L1, TRIOBP, TBC1D8B, SOCS7, VAV2, KCNT2, EBF1, BECN1, AUTS2, STK36,
PCGF5, NWD2, PPP4R3A, PTPN11, E2F4, ALKAL2, SETD3, HOXA1, PLPP6, RBPMS, DSEL, HINT1, KLHL15, SMOC1, ZMYND11, POF1B, CPOX, SOCS6, IFRD1, CUX2, USP18, PABIR2, RORA, WTAP, TBL1XR1,
ZNF527, SLC22A15, TMF1, DPYSL3, CCDC50, LRIG1, SCAF8, POLR1D, AGBL3, VTI1A, SLC6A6, CHD5, PDCD6IP, PTBP1, F11R, FOXO4, TRPC5, ZFYVE28, MNT, TMEM200B, CDR2L, FBXO24, CLYBL, NUP98, ZFP36L2,
RPS6KA3, PATZ1, SRSF7, RALY, DNAAF10, IGF2BP2, BCL2L15, MME, KLF12, GLIS3, ELAPOR2, FAN1, DCAF1, CSMD3, CDC23, DNAJB9, PPARGC1B, ELOB, NFYB, NFIA, TM9SF3, PIGF, UVRAG, XPO6, STX12,
ZDHHC9, CARMIL2, DCAF12, PXN, CSNK2A1, RAB11FIP3, HDLBP, SNX30, SAR1B, JUN, LENG8, FOXD1, FGF12, CLIC4, BICRAL, USH2A, PPIL3, STX17, WBP11, CEP350, CHP2, RAB8B, ATG5, RAB1A, RANBP10,
GALNT1, UBFD1, ARL3, RBM47, KIF1B, CHMP1B, PPP1R9A, FAM131B, PAX6, CASK, ZNF207, NDST3, UBN1, SMAD3, RUNX1T1, PLD1, NDFIP2, MRPL17, RXRA, CUX1, KRAS, SPTBN1, ZNF521, NTNG1, USF3,
FNDC3A, ABLIM1, CIC, GABPA, TMEM245, COL4A4, SLC26A7, BCL6B, P2RX7, ZNF653, ERLIN1, BTN3A2, CDKL2, FRMD4A, AP2B1, NFYA, BLCAP, FZD5, C1orf116, CLIP3, SDK2, UNC5D, HYCC2, ITPR2, ELAVL3,
AKAP6, LRP4, CELSR3, ITCH, MAP3K2, DCLK3, COL5A3, DNAJB5, ZNF652, NAA50, RAB11FIP1, NFIX, FRA10AC1, SDHC, C9orf40, PRKCA, CYP4V2, PLEKHA2, HELZ, RRM2B, NEO1, ULK2, SLC1A2, FGFR1, ENAH,
AGPS, SPCS3, TSC22D3, TTC9, CELF2, AQP2, RNF169, DGCR2, ZNF24, ITPRIPL2, PDIK1L, SLF2, OSBPL6, DCP2, GATAD2B, GNE, ANKFY1, DDHD1, GTPBP10, TNRC6C, LCOR, HLF, PERP, FZD3, CPEB2,
SAMD5, SRL, EXOC8, TCF4, SPATS2L, GRIP2, GFRA1, PEAK1, SPRY3, BTG1, ACVR1C, FAM199X, TNRC6B

Link: http://www.targetscan.org/cgi-bin/targetscan/vert_70/targetscan.cgi?mirg=hsa-miR-216b
